microRNA set: Child Development Disorders Pervasive
Species: Homo sapiens
Database: miEAA, MNDR precursor

microRNAs (141):
hsa-mir-196a-1, hsa-mir-509-1, hsa-mir-941-3, hsa-mir-526a-1, hsa-mir-320d-1, hsa-mir-181a-2, hsa-mir-181b-1, hsa-mir-128-2, hsa-mir-9-2, hsa-mir-516b-1, hsa-mir-151a, hsa-mir-16-2, hsa-mir-16-1, hsa-mir-1233-2, hsa-mir-26a-1, hsa-mir-378d-2, hsa-mir-133a-2, hsa-mir-3179-3, hsa-mir-194-2, hsa-mir-513a-2, hsa-mir-1972-1, hsa-mir-1302-3, hsa-mir-218-2, hsa-mir-3130-1, hsa-mir-9-3,
hsa-mir-19b-1, hsa-mir-125b-1, hsa-mir-153-2, hsa-mir-218-1, hsa-mir-1184-1, hsa-mir-194-1, hsa-mir-153-1, hsa-mir-548d-2, hsa-mir-7-3, hsa-mir-135a-2, hsa-mir-550b-1, hsa-mir-548d-1, hsa-mir-548a-1, hsa-mir-92a-1, hsa-mir-29b-1, hsa-mir-9-1, hsa-let-7f-1, hsa-mir-19b-2, hsa-mir-663a, hsa-mir-7-1, hsa-mir-124-1, hsa-mir-550a-1, hsa-mir-376a-1, hsa-mir-3179-2, hsa-mir-103a-1,
hsa-mir-138-1, hsa-let-7f-2, hsa-mir-203a, hsa-mir-515-1, hsa-mir-518a-1, hsa-mir-1302-6, hsa-mir-30c-2, hsa-mir-29b-2, hsa-mir-512-2, hsa-mir-941-4, hsa-mir-181a-1, hsa-mir-486-1, hsa-mir-128-1, hsa-mir-129-2, hsa-let-7a-1, hsa-mir-101-2, hsa-mir-199a-1, hsa-mir-514a-1, hsa-mir-320b-2, hsa-mir-103b-1, hsa-mir-181b-2, hsa-mir-512-1, hsa-mir-516b-2, hsa-mir-3179-1, hsa-mir-129-1,
hsa-mir-124-2, hsa-mir-196a-2, hsa-mir-320d-2, hsa-mir-329-2, hsa-mir-320b-1, hsa-mir-24-2, hsa-mir-133a-1, hsa-mir-514a-2, hsa-mir-526a-2, hsa-mir-26a-2, hsa-mir-125b-2, hsa-mir-516a-1, hsa-mir-103a-2, hsa-mir-24-1, hsa-mir-105-2, hsa-mir-514a-3, hsa-mir-199a-2, hsa-mir-135a-1, hsa-mir-450a-1, hsa-mir-521-1, hsa-mir-941-1, hsa-mir-138-2, hsa-mir-320c-1, hsa-mir-105-1, hsa-mir-1233-1,
hsa-mir-1302-1, hsa-mir-1285-2, hsa-mir-320c-2, hsa-mir-1302-5, hsa-mir-1302-2, hsa-mir-548a-3, hsa-mir-664a, hsa-mir-516a-2, hsa-mir-550b-2, hsa-let-7a-2, hsa-mir-550a-2, hsa-mir-1285-1, hsa-mir-124-3, hsa-mir-550a-3, hsa-mir-513a-1, hsa-mir-519a-2, hsa-mir-376a-2, hsa-mir-3130-2, hsa-mir-30c-1, hsa-mir-509-3, hsa-mir-450a-2, hsa-mir-1302-8, hsa-mir-92a-2, hsa-mir-1-2, hsa-mir-509-2,
hsa-mir-519a-1, hsa-mir-103b-2, hsa-mir-451a, hsa-mir-1-1, hsa-mir-7-2, hsa-let-7a-3, hsa-mir-101-1, hsa-mir-1302-4, hsa-mir-515-2, hsa-mir-371a, hsa-mir-378d-1, hsa-mir-518a-2, hsa-mir-548a-2, hsa-mir-329-1, hsa-mir-1302-7, hsa-mir-521-2
